Organism: Homo sapiens
Source: Harmonizome dataset NURSA Protein-Protein Interactions
Set type: interacting protein
Association: protein-protein associations by co-occurrence of proteins in complexes recovered using IP-MS
Measurement: protein complex by immuno-precipitation followed by mass spectrometry

Genes (8):
- OGDH (oxoglutarate dehydrogenase)
- DLD (dihydrolipoamide dehydrogenase)
- KGD4 (alpha-ketoglutarate dehydrogenase subunit 4)
- PDHA1 (pyruvate dehydrogenase E1 subunit alpha 1)
- PDHB (pyruvate dehydrogenase E1 subunit beta)
- ARCN1 (archain 1 coat protein complex I subunit delta)
- QARS
- S100A8 (S100 calcium binding protein A8)

Gene set: OGDHL
oxoglutarate dehydrogenase-like.  (NCBI Entrez Gene Database, 55753)
Link: http://www.ncbi.nlm.nih.gov/gene/55753
